Organism: Homo sapiens
Source: miEAA, GO Annotations indirect mature

microRNAs (186):
hsa-miR-6165, hsa-miR-4638-5p, hsa-miR-4743-5p, hsa-miR-183-3p, hsa-miR-6867-5p, hsa-miR-574-5p, hsa-miR-1304-3p, hsa-miR-218-5p, hsa-miR-6787-3p, hsa-miR-4763-3p, hsa-miR-4769-3p, hsa-miR-5011-5p, hsa-miR-92a-3p, hsa-miR-3655, hsa-miR-504-3p, hsa-miR-4536-5p, hsa-miR-375-3p, hsa-miR-4752, hsa-miR-410-3p, hsa-miR-4516, hsa-miR-128-3p, hsa-miR-488-5p, hsa-miR-30c-2-3p, hsa-miR-3150b-3p, hsa-miR-147a,
hsa-miR-6764-5p, hsa-miR-6716-5p, hsa-miR-4436b-5p, hsa-miR-616-5p, hsa-miR-6081, hsa-miR-485-5p, hsa-miR-4693-5p, hsa-miR-6722-3p, hsa-miR-4676-3p, hsa-miR-5010-3p, hsa-miR-4635, hsa-miR-7106-5p, hsa-miR-4716-3p, hsa-miR-6510-3p, hsa-miR-4430, hsa-miR-892c-3p, hsa-miR-3120-5p, hsa-miR-2276-5p, hsa-miR-4434, hsa-miR-6770-5p, hsa-miR-4294, hsa-miR-24-3p, hsa-miR-4522, hsa-miR-6079, hsa-miR-6818-5p,
hsa-miR-7154-3p, hsa-miR-501-3p, hsa-miR-1915-3p, hsa-miR-4279, hsa-miR-3652, hsa-miR-7160-5p, hsa-miR-4772-3p, hsa-miR-7111-5p, hsa-miR-1972, hsa-miR-4476, hsa-miR-15a-5p, hsa-miR-208a-5p, hsa-miR-6825-5p, hsa-miR-6888-3p, hsa-miR-1827, hsa-miR-135a-5p, hsa-miR-6512-5p, hsa-miR-6833-5p, hsa-miR-186-5p, hsa-miR-6511b-5p, hsa-miR-1264, hsa-miR-4326, hsa-miR-4779, hsa-miR-4722-5p, hsa-miR-483-3p,
hsa-miR-663a, hsa-miR-4784, hsa-let-7b-5p, hsa-miR-4707-5p, hsa-miR-665, hsa-miR-668-5p, hsa-miR-3619-5p, hsa-miR-223-5p, hsa-miR-93-3p, hsa-miR-342-3p, hsa-miR-373-5p, hsa-miR-4529-5p, hsa-miR-6811-5p, hsa-miR-6876-5p, hsa-miR-2113, hsa-miR-124-3p, hsa-miR-1251-5p, hsa-miR-377-3p, hsa-miR-1207-5p, hsa-miR-1-3p, hsa-miR-3941, hsa-miR-214-3p, hsa-miR-4726-3p, hsa-miR-4695-5p, hsa-miR-5701,
hsa-miR-16-5p, hsa-miR-6884-5p, hsa-miR-4469, hsa-miR-497-5p, hsa-miR-4691-5p, hsa-miR-4733-5p, hsa-miR-3929, hsa-miR-502-3p, hsa-miR-3691-5p, hsa-miR-1909-3p, hsa-miR-362-3p, hsa-miR-30b-5p, hsa-miR-6792-3p, hsa-miR-6808-5p, hsa-miR-4695-3p, hsa-miR-4478, hsa-miR-4452, hsa-miR-6892-3p, hsa-miR-765, hsa-miR-6817-5p, hsa-miR-376b-5p, hsa-miR-6840-3p, hsa-miR-4284, hsa-miR-8056, hsa-miR-5703,
hsa-miR-3613-3p, hsa-miR-181a-5p, hsa-miR-6893-5p, hsa-miR-6840-5p, hsa-miR-8485, hsa-miR-6784-5p, hsa-miR-652-3p, hsa-miR-6499-3p, hsa-miR-1307-3p, hsa-miR-6818-3p, hsa-miR-15b-5p, hsa-miR-335-5p, hsa-miR-452-5p, hsa-miR-2276-3p, hsa-miR-767-5p, hsa-miR-4727-5p, hsa-miR-4681, hsa-miR-143-5p, hsa-miR-6891-5p, hsa-miR-5684, hsa-miR-6741-3p, hsa-miR-4485-5p, hsa-miR-6783-5p, hsa-miR-296-5p, hsa-miR-195-5p,
hsa-miR-3121-5p, hsa-miR-4690-3p, hsa-miR-1277-5p, hsa-miR-3664-5p, hsa-miR-4649-3p, hsa-miR-5685, hsa-miR-6880-3p, hsa-miR-6870-5p, hsa-miR-208b-5p, hsa-miR-5698, hsa-miR-346, hsa-miR-4699-3p, hsa-miR-135b-5p, hsa-miR-6838-5p, hsa-miR-4533, hsa-miR-3135b, hsa-miR-940, hsa-miR-148b-3p, hsa-miR-5092, hsa-miR-922, hsa-miR-4291, hsa-miR-339-3p, hsa-miR-4723-5p, hsa-miR-424-5p, hsa-miR-6794-5p,
hsa-miR-1287-3p, hsa-miR-642a-5p, hsa-miR-4266, hsa-miR-376c-5p, hsa-miR-603, hsa-miR-4768-3p, hsa-miR-190a-3p, hsa-miR-371b-5p, hsa-miR-329-3p, hsa-miR-761, hsa-miR-3173-3p

microRNA set: circulatory system development (GO:0072359)
